Gene set: Blood (part 1 of 2)
Species: Homo sapiens
Database: Enrichr library Jensen TISSUES
Set type: genes or proteins expressed in a tissue or cell type
Resource: http://tissues.jensenlab.org/

Genes (6006):
61E3 A1CF A2M AAAS AADAT AAMDC AAMP AARS1 AARS2 AASDHPPT AATF ABAT ABCA13 ABCA5 ABCA7 ABCB7 ABCC1 ABCD3 ABCE1 ABCF1 ABHD1 ABHD11 ABHD14B ABHD17A ABHD18
ABHD2 ABHD3 ABHD5 ABI1 ABI3 ABI3BP ABITRAM ABLIM1 ABR ABRACL ABTB1 AC115618 ACAA1 ACAA2 ACAD9 ACADM ACADS ACADVL ACAP1 ACAP2 ACAT1 ACAT2 ACBD3 ACIN1 ACLY
ACO2 ACOT13 ACOT7 ACOT8 ACOX1 ACP1 ACP2 ACP5 ACSF2 ACSL1 ACSL4 ACSL5 ACTA2 ACTB ACTG1 ACTL6A ACTL8 ACTN1 ACTN4 ACTR10 ACTR1A ACTR1B ACTR2 ACTR3 ACTR6
ACVR1B ACVR2A ACYP2 ADA ADA2 ADAM10 ADAM17 ADAM19 ADAM32 ADAM8 ADAM9 ADAMDEC1 ADAMTS15 ADAMTS18 ADAMTS19 ADAMTS3 ADAMTSL3 ADAMTSL4 ADAMTSL4-AS1 ADAP2 ADAR ADCY3 ADCY4 ADCY5 ADCY7
ADD1 ADD3 ADGRE2 ADGRE3 ADGRE5 ADGRG1 ADGRG3 ADH4 ADH5 ADI1 ADIPOR1 ADIPOR2 ADM ADNP ADO ADPGK ADPRS ADRB2 ADRM1 ADSL ADSS2 AEBP1 AEBP2 AFF1 AFF4
AFG2A AFP AFTPH AGAP3 AGFG1 AGFG2 AGL AGO1 AGO2 AGO4 AGPAT1 AGPAT2 AGPAT3 AGR3 AGT AGTPBP1 AGXT2 AHCTF1 AHCY AHCYL1 AHNAK AHR AHSA1 AHSA2P AHSG
AHSP AIDA AIF1 AIFM1 AIG1 AIMP1 AIP AK2 AK5 AK7 AKAP11 AKAP13 AKAP17A AKAP8 AKAP8L AKIP1 AKIRIN1 AKIRIN2 AKNA AKR1A1 AKR1B1 AKR1E2 AKR7A2 AKT1 AKTIP
ALAS1 ALAS2 ALB ALCAM ALDH18A1 ALDH1A1 ALDH1A2 ALDH2 ALDH3A2 ALDH4A1 ALDH9A1 ALDOA ALDOC ALG5 ALK ALKBH1 ALKBH5 ALOX12 ALOX5 ALOX5AP ALPL ALS2CL AMD1 AMFR AMMECR1
AMN AMPD2 AMPD3 AMT AMZ2 ANAPC1 ANAPC11 ANAPC13 ANAPC15 ANAPC16 ANAPC2 ANAPC5 ANAPC7 ANGEL1 ANKAR ANKHD1 ANKRA2 ANKRD10 ANKRD13C ANKRD16 ANKRD2 ANKRD20A1 ANKRD24 ANKRD27 ANKRD28
ANKRD30B ANKRD31 ANKRD35 ANKRD42 ANKRD44 ANKRD49 ANKS1A ANO8 ANP32A ANP32B ANP32E ANPEP ANTXR2 ANXA1 ANXA11 ANXA2 ANXA3 ANXA4 ANXA5 ANXA6 ANXA7 ANXA9 AOAH AP1B1 AP1G2
AP1M1 AP1S2 AP1S3 AP2A1 AP2B1 AP2M1 AP2S1 AP3B1 AP3D1 AP3S1 AP3S2 AP5M1 AP5S1 APAF1 APBA2 APBB1 APBB1IP APC APC2 APEH APEX1 APH1A API5 APLP2 APMAP
APOBEC3G APOBR APOD APOL1 APOL2 APOL3 APP APRT APTX AQP3 AQP9 ARAF ARAP1 ARAP3 ARB2A ARCN1 AREL1 ARF1 ARF3 ARF4 ARF5 ARFGAP1 ARFGAP2 ARFGAP3 ARFGEF1
ARFGEF2 ARFGEF3 ARFIP1 ARFIP2 ARFRP1 ARG1 ARGLU1 ARHGAP1 ARHGAP10 ARHGAP15 ARHGAP17 ARHGAP18 ARHGAP19 ARHGAP21 ARHGAP22 ARHGAP25 ARHGAP26 ARHGAP27 ARHGAP30 ARHGAP35 ARHGAP4 ARHGAP42 ARHGAP45 ARHGAP9 ARHGDIA
ARHGDIB ARHGEF1 ARHGEF10L ARHGEF18 ARHGEF2 ARHGEF25 ARHGEF3 ARHGEF4 ARHGEF40 ARHGEF6 ARID1A ARID4B ARID5A ARID5B ARIH2 ARK2C ARK2N ARL13A ARL2BP ARL3 ARL4A ARL4C ARL4D ARL5A ARL6IP1
ARL6IP4 ARL6IP5 ARL8A ARL8B ARLN ARMC5 ARMCX6 ARPC1A ARPC2 ARPC3 ARPC4 ARPC5 ARPIN ARPP19 ARRB2 ARRDC1 ARRDC1-AS1 ARRDC2 ARSA ARSG ARSK ARTN ARV1 ARVCF AS3MT
ASAH1 ASAP1 ASAP2 ASAP3 ASB8 ASCC1 ASCC2 ASF1B ASH2L ASIC4 ASL ASMTL ASNS ASNSD1 ASPSCR1 ASS1 ASXL2 ATAD3A ATAT1 ATF1 ATF2 ATF3 ATF4 ATF5 ATG12
ATG13 ATG16L2 ATG2A ATG3 ATG4B ATG4C ATG4D ATG5 ATG9A ATIC ATM ATMIN ATOH8 ATOSA ATOSB ATOX1 ATP11B ATP13A1 ATP13A3 ATP13A4 ATP1A1 ATP1A1-AS1 ATP1B3 ATP2A2 ATP2A3
ATP2B1 ATP2B4 ATP2C1 ATP5F1A ATP5F1B ATP5F1C ATP5F1D ATP5F1E ATP5IF1 ATP5MC1 ATP5MC2 ATP5MC3 ATP5ME ATP5MF ATP5MG ATP5MJ ATP5MK ATP5PB ATP5PD ATP5PF ATP5PO ATP6AP1 ATP6AP2 ATP6V0A1 ATP6V0B
ATP6V0C ATP6V0D1 ATP6V0E1 ATP6V0E2 ATP6V1A ATP6V1B2 ATP6V1C1 ATP6V1D ATP6V1E1 ATP6V1F ATP6V1G1 ATP6V1H ATP7A ATP8A2 ATP8B4 ATPAF1 ATRAID ATRN ATRNL1 ATRX ATXN1 ATXN10 ATXN2 ATXN2L ATXN7
ATXN7L3 AUP1 AVPI1 AWAT1 AXIN1 AZGP1 AZIN1 AZU1 B2M B3GALT4 B3GAT2 B3GAT3 B3GLCT B3GNT4 B4GALT1 B4GALT3 B4GALT4 B4GALT5 BABAM1 BABAM2 BACH1 BAG1 BAG5 BAG6 BAHD1
BAIAP2 BAK1 BANF1 BANP BAP1 BASP1 BAX BAZ1A BAZ1B BAZ2A BAZ2B BBC3 BBLN BBS1 BBS2 BBX BCAP31 BCAR1 BCAS2 BCAT2 BCKDHA BCKDHB BCKDK BCL10 BCL11A
BCL11B BCL2A1 BCL2L1 BCL2L11 BCL2L13 BCL3 BCL6 BCL7B BCL7C BCLAF1 BCOR BCR BCS1L BDP1 BECN1 BEND5 BEX3 BHLHE40 BICD2 BICRA BICRAL BID BIN1 BIN2 BIN3
BIRC2 BIRC3 BIRC5 BIRC6 BIVM BLCAP BLMH BLOC1S1 BLOC1S6 BLTP1 BLTP2 BLTP3B BLVRB BMAL1 BMF BMI1 BMP6 BNC2 BNIP2 BNIP3L BOD1L1 BOK BORCS6 BPGM BPI
BRD2 BRD3 BRD4 BRD7 BRD8 BRD9 BRI3 BRMS1 BRMS1L BROX BRPF1 BRWD3 BSCL2 BSDC1 BSG BST1 BST2 BTAF1 BTBD1 BTBD10 BTBD2 BTBD6 BTF3 BTF3L4 BTG1
BTG2 BTK BTN2A2 BTN3A1 BTN3A2 BTN3A3 BTNL3 BTNL8 BUB3 BUD31 BZW1 BZW2 C11orf21 C11ORF48 C11orf58 C11orf68 C12orf43 C12orf57 C12orf76 C14orf119 C14orf39 C15orf61 C16orf78 C19orf53 C1D
C1GALT1 C1GALT1C1 C1orf122 C1orf162 C1orf174 C1orf198 C1orf35 C1orf52 C1orf87 C1QBP C1QL3 C1QTNF6 C1RL C22orf39 C2CD2L C2orf15 C2orf69 C3 C3AR1 C5AR1 C5orf15 C5orf22 C5orf24 C5orf58 C6orf62
C6orf89 C8orf33 C9orf78 C9orf85 CA1 CA14 CA2 CA4 CAB39 CABIN1 CACNA1S CACYBP CAGE1 CALCOCO1 CALCOCO2 CALHM1 CALHM2 CALHM6 CALM1 CALM2 CALM3 CALR CALU CAMK1 CAMK2G
CAMK2N2 CAMKK2 CAMLG CAMP CAMTA1 CANT1 CANX CAP1 CAPG CAPN1 CAPN10 CAPN12 CAPN2 CAPN3 CAPNS1 CAPRIN1 CAPS2 CAPZA1 CAPZA2 CAPZB CARD8 CARHSP1 CARM1 CARMIL2 CARMIL3
CARS1 CARS2 CASC3 CASD1 CASK CASP1 CASP3 CASP4 CASP8 CASP9 CAST CASZ1 CAT CATSPERZ CBFA2T3 CBFB CBLL1 CBR1 CBX1 CBX2 CBX3 CBX5 CBX6 CBX7 CCAR1
CCDC110 CCDC117 CCDC120 CCDC125 CCDC148 CCDC157 CCDC18 CCDC186 CCDC25 CCDC28A CCDC39 CCDC47 CCDC59 CCDC62 CCDC69 CCDC71 CCDC73 CCDC8 CCDC83 CCDC85A CCDC85B CCDC88B CCDC9 CCDC90B CCDC92
CCER1 CCL2 CCL22 CCL3 CCL3L1 CCL4 CCL4L1 CCL4L2 CCL5 CCL7 CCM2 CCNB1 CCNB2 CCNC CCND2 CCND3 CCNDBP1 CCNG1 CCNG2 CCNH CCNI CCNI2 CCNL1 CCNL2 CCNP
CCNY CCPG1 CCR1 CCR2 CCR3 CCR7 CCS CCSER2 CCT2 CCT3 CCT4 CCT5 CCT6A CCT7 CCT8 CCZ1 CCZ1B CD109 CD14 CD151 CD160 CD164 CD177 CD1D CD1E
CD2 CD22 CD244 CD247 CD2BP2 CD300A CD300LB CD300LF CD302 CD320 CD33 CD36 CD37 CD3D CD3E CD3G CD4 CD44 CD46 CD47 CD48 CD5 CD52 CD53 CD55
CD58 CD59 CD6 CD63 CD68 CD69 CD7 CD74 CD79A CD79B CD81 CD83 CD84 CD86 CD8A CD8B CD9 CD93 CD99 CD99L2 CDA CDAN1 CDC123 CDC14B CDC16
CDC20 CDC25B CDC37 CDC40 CDC42 CDC42BPA CDC42EP1 CDC42EP3 CDC42SE1 CDC42SE2 CDC45 CDC50A CDC5L CDCA5 CDCA7L CDHR3 CDIP1 CDIPT CDK10 CDK11A CDK12 CDK13 CDK19 CDK2 CDK2AP1
CDK2AP2 CDK4 CDK5 CDK5RAP1 CDK5RAP3 CDK6 CDK7 CDKN1A CDKN1B CDKN1C CDKN2C CDKN2D CDPF1 CDRT15 CDRT4 CDS2 CDT1 CDV3 CEACAM1 CEACAM19 CEACAM3 CEACAM6 CEACAM8 CEBPB CEBPD
CEBPG CEBPZ CELF1 CELF2 CELF3 CELF4 CEMIP2 CENPB CENPBD1P CENPH CENPK CENPL CENPO CENPS-CORT CENPT CENPU CEP104 CEP128 CEP170 CEP19 CEP20 CEP350 CEP57 CEP57L1 CEP63
CEP83 CEP85L CEPT1 CERKL CERS6 CERT1 CES1 CES2 CETN3 CFAP206 CFAP210 CFAP298 CFAP300 CFAP36 CFAP410 CFAP43 CFAP45 CFAP53 CFAP58 CFAP97D1 CFB CFD CFDP1 CFL1 CFLAR
CFP CGAS CGGBP1 CHAC2 CHCHD2 CHCHD3 CHCHD7 CHCT1 CHD1 CHD1L CHD2 CHD3 CHD4 CHD6 CHD8 CHEK2 CHERP CHFR CHI3L1 CHI3L2 CHIC2 CHID1 CHIT1 CHLSN CHMP1A
CHMP2B CHMP3 CHMP4A CHMP4B CHMP5 CHMP6 CHMP7 CHORDC1 CHP1 CHPF2 CHPT1 CHRDL1 CHRNB2 CHST11 CHST15 CHST2 CHST7 CHST9 CHSY1 CHTF8 CHTOP CHUK CHURC1-FNTB CIAO1 CIAO2A
CIAO2B CIAPIN1 CIC CIDEB CIMIP2A CIMIP2C CIRBP CIRSR CITED2 CIZ1 CKAP2 CKAP4 CKLF CKS2 CLASRP CLC CLCN3 CLCN7 CLDN12 CLDN15 CLDN5 CLDND1 CLEC10A CLEC18C CLEC1B
CLEC2B CLEC2D CLEC4A CLEC4E CLEC4F CLEC7A CLIC1 CLIC2 CLIC4 CLINT1 CLIP1 CLK1 CLK2 CLK3 CLK4 CLN3 CLNK CLNS1A CLP1 CLPB CLPP CLPTM1 CLPTM1L CLPX CLSTN1
CLTA CLTC CLTRN CLU CLUH CLUL1 CMAS CMC2 CMC4 CMPK1 CMPK2 CMTM3 CMTM6 CMTM7 CMTR1 CNBP CNDP2 CNGB3 CNIH1 CNIH4 CNN2 CNOT1 CNOT2 CNOT3 CNOT6
CNOT7 CNOT8 CNOT9 CNP CNPPD1 CNPY2 CNPY3 CNST CNTF CNTN4 CNTNAP1 CNTRL COA4 COASY COG1 COG4 COG5 COG6 COG8 COL11A2 COL16A1 COL18A1 COL24A1 COL27A1 COL28A1
COLGALT1 COMMD2 COMMD3 COMMD4 COMMD7 COMMD8 COMMD9 COMP COP1 COPA COPB1 COPB2 COPE COPG1 COPS2 COPS3 COPS4 COPS5 COPS6 COPS7A COPS7B COPS8 COPS9 COPZ1 COQ10B
COQ2 COQ5 COQ9 CORO1A CORO1B CORO1C CORO7-PAM16 COTL1 COX11 COX14 COX17 COX19 COX4I1 COX5A COX5B COX6A1 COX6B1 COX6C COX7A2 COX7A2L COX7B COX7C COX8A COXFA4 CPAP
CPD CPN2 CPNE1 CPNE2 CPNE3 CPPED1 CPQ CPSF1 CPSF2 CPSF3 CPSF6 CPSF7 CPT1A CPT1B CPTP CPVL CR1 CRACDL CRAT CRB3 CRBN CRCP CREB1 CREB3 CREB3L1
CREB3L2 CREB3L3 CREB5 CREBBP CREBL2 CREG1 CRELD2 CREM CRIP1 CRIPT CRISP3 CRISPLD2 CRK CRLF3 CRMP1 CROCC CROT CRTAC1 CRTAP CRTC3 CRY1 CRY2 CRYBG1 CRYL1 CS
CSDE1 CSE1L CSF1 CSF1R CSF2RA CSF2RB CSF3R CSGALNACT1 CSGALNACT2 CSK CSMD3 CSNK1A1 CSNK1D CSNK1E CSNK1G2 CSNK2A1 CSNK2B CSPP1 CSRNP1 CSRP1 CST3 CST7 CSTA CSTB CSTF1
CSTF2 CSTF3 CSTPP1 CTAGE4 CTBP1 CTBP2 CTCF CTDNEP1 CTDSP1 CTDSP2 CTNNA1 CTNNB1 CTNNBL1 CTNS CTR9 CTSA CTSB CTSC CTSD CTSG CTSH CTSL CTSS CTSW CTSZ
CUBN CUEDC2 CUL1 CUL3 CUL4A CUL4B CUL5 CUTA CUX1 CWC22 CWF19L1 CX3CR1 CXCL16 CXCL8 CXCR1 CXCR2 CXCR4 CXCR5 CXXC1 CYB561A3 CYB561D1 CYB5B CYB5R1 CYB5R3 CYB5R4
CYB5R5 CYBA CYBB CYBC1 CYC1 CYCS CYFIP1 CYFIP2 CYGB CYLD CYP27A1 CYP2A13 CYP2A7 CYP4F12 CYP4F2 CYP4F3 CYRIA CYRIB CYSLTR2 CYSTM1 CYTH1 CYTH2 CYTH4 CYTIP CZIB
D6RHG8 DAB1 DAD1 DAG1 DALRD3 DAP DAP3 DAPK1 DARS1 DAW1 DAXX DAZAP1 DAZAP2 DBNL DBP DCAF11 DCAF12 DCAF13 DCAF4L1 DCAF6 DCAF7 DCAF8 DCBLD1 DCDC2 DCK
DCLK3 DCP2 DCPH1 DCPS DCTN1 DCTN2 DCTN3 DCTN5 DCTN6 DCUN1D1 DCXR DDAH2 DDB1 DDB2 DDHD1 DDIT3 DDIT4 DDOST DDR1 DDRGK1 DDX1 DDX17 DDX18 DDX19B DDX21
DDX23 DDX24 DDX27 DDX39A DDX39B DDX3X DDX3Y DDX41 DDX42 DDX46 DDX47 DDX49 DDX5 DDX50 DDX53 DDX54 DDX55 DDX56 DDX59 DECR1 DEDD2 DEF6 DEF8 DEFA1 DEFA3
DEFA4 DEGS1 DEK DELE1 DENND10 DENND1C DENND2D DENND3 DENND4B DENND5A DENND5B DENR DERA DERL1 DERL2 DEUP1 DFFA DGAT1 DGAT2 DGAT2L6 DGCR2 DGCR6 DGKA DGKD DGKE
DGKZ DGLUCY DGUOK DHCR24 DHFR DHPS DHRS1 DHRS13 DHRS3 DHRS4 DHRS7 DHRS9 DHRSX DHX15 DHX16 DHX30 DHX32 DHX34 DHX36 DHX40 DHX9 DIAPH1 DICER1 DIRC1 DKC1
DLD DLGAP5 DLST DMAC2 DMAP1 DMGDH DMKN DMRT2 DMRTB1 DMTN DMWD DMXL2 DNAAF5 DNAH17 DNAH3 DNAH6 DNAI3 DNAJA1 DNAJA2 DNAJA3 DNAJB1 DNAJB12 DNAJB14 DNAJB6 DNAJB9
DNAJC2 DNAJC24 DNAJC25 DNAJC3 DNAJC4 DNAJC5 DNAJC7 DNAJC8 DNAJC9 DNASE1 DNASE1L1 DNM2 DNMBP DNMT1 DNPEP DNTTIP1 DNTTIP2 DOCK11 DOCK2 DOCK3 DOCK5 DOCK7 DOCK8 DOHH DOK1
DOK2 DOK3 DOK7 DOP1B DPEP2 DPF2 DPH1 DPH2 DPH5 DPM1 DPM3 DPP7 DPP8 DPP9 DPY19L4 DPY30 DPYD DPYSL2 DR1 DRAM2 DRAP1 DRC1 DRC2 DRC4 DRG1
DRG2 DSE DSEL DSTN DTD2 DTL DTNBP1 DTX2 DTX4 DUOX2 DUS2 DUS3L DUSP1 DUSP11 DUSP14 DUSP2 DUSP22 DUSP26 DUSP3 DUSP4 DUSP6 DUSP7 DUT DVL1 DXO
DYDC1 DYDC2 DYNC1H1 DYNC1I2 DYNC1LI1 DYNC2I2 DYNLL1 DYNLRB1 DYNLT1 DYNLT2 DYNLT3 DYRK1A DYSF E2F3 E4F1 E7EQL1 EAF1 EAPP EBAG9 EBNA1BP2 EBP ECD ECE1 ECH1 ECHDC1
ECHS1 ECM2 ECPAS ECSIT EDEM1 EDEM2 EDF1 EDIL3 EDRF1 EED EEF1A1 EEF1B2 EEF1D EEF2 EEIG1 EEPD1 EFCAB13 EFCAB14 EFHD2 EFR3A EFTUD2 EGFL8 EGFLAM EGR1 EGR4
EHBP1L1 EHD1 EHD4 EI24 EIF1 EIF1AX EIF1AY EIF1B EIF2A EIF2AK1 EIF2AK2 EIF2AK3 EIF2AK4 EIF2B1 EIF2B2 EIF2B3 EIF2D EIF2S1 EIF2S2 EIF2S3 EIF2S3B EIF3A EIF3B EIF3C EIF3CL
EIF3D EIF3E EIF3F EIF3G EIF3H EIF3I EIF3J EIF3K EIF3L EIF3M EIF4A1 EIF4A2 EIF4A3 EIF4B EIF4E EIF4E2 EIF4EBP1 EIF4EBP2 EIF4ENIF1 EIF4G1 EIF4G2 EIF4H EIF5 EIF5A EIF5B
EIF6 ELAC2 ELANE ELAVL1 ELAVL3 ELF1 ELF2 ELF4 ELK3 ELL ELL3 ELMO1 ELMO2 ELMOD2 ELOB ELOC ELOF1 ELOVL5 ELP1 ELP3 EMB EMC2 EMC3 EMC7 EME2
EML2 EML4 EML6 EMP3 ENC1 ENG ENGASE ENO1 ENOPH1 ENOSF1 ENSA ENTPD1 ENTPD4 ENTREP3 ENY2 EOLA1 EOMES EP300 EPB41L3 EPB41L5 EPHB3 EPHB4 EPM2AIP1 EPRS1 EPS15
ERAL1 ERAP1 ERAP2 ERBIN ERCC1 ERCC2 ERCC3 ERCC5 ERF ERGIC1 ERGIC2 ERGIC3 ERH ERI1 ERLEC1 ERO1A ERP29 ERP44 ERV3-1 ESCO2 ESD ESPN ESRRA ESYT1 ESYT2
ETF1 ETFA ETFB ETFRF1 ETHE1 ETS1 ETS2 ETV3 ETV7 EVA1A EVI2A EVI2B EVL EVPL EWSR1 EXOC1 EXOC3 EXOC3L2 EXOC4 EXOSC10 EXOSC3 EXOSC7 EXOSC8 EXOSC9 EZH1
EZR F11R F13A1 F2RL1 F5 F8A1 F8A2 FAAP20 FADD FAF2 FAH FAHD2B FAM107B FAM110A FAM111A FAM111B FAM117A FAM120A FAM133A FAM13B FAM153B FAM156A FAM162B FAM170A FAM174A
FAM174C FAM184A FAM193B FAM219B FAM222B FAM229B FAM32A FAM3C FAM3D FAM50A FAM53B FAM53C FAM81B FAM89B FAM8A1 FANCF FANK1 FAR2 FARSA FARSB FAS FASTK FASTKD1 FASTKD4 FAT4
FAU FBH1 FBL FBP1 FBRS FBXL12 FBXL14 FBXL18 FBXL3 FBXL5 FBXL7 FBXO16 FBXO34 FBXO7 FBXO8 FBXO9 FBXW11 FBXW2 FBXW5 FBXW8 FBXW9 FCAR FCER1A FCER1G FCF1
FCGR1A FCGR2A FCGR2B FCGR3A FCGR3B FCGRT FCHSD2 FCMR FCN1 FCRLA FDFT1 FDPS FDX1 FEM1C FEN1 FERD3L FERMT3 FEZ2 FFAR2 FGA FGB FGD1 FGD3 FGFR1OP2 FGG
FGL2 FGR FH FHIT FHL1 FIBP FIG4 FIP1L1 FKBP15 FKBP1A FKBP1C FKBP2 FKBP3 FKBP4 FKBP5 FKBP8 FLI1 FLII FLNA FLOT1 FLOT2 FLT3LG FLYWCH2 FMN1 FMNL1
FMOD FMR1 FN1 FNBP1 FNBP1L FNBP4 FNTA FOLR1 FOLR2 FOLR3 FOS FOSB FOSL2 FOXA3 FOXG1 FOXH1 FOXJ1 FOXJ2 FOXJ3 FOXK2 FOXN3 FOXO1 FOXO3 FOXO4 FOXP1
FOXRED1 FOXRED2 FPGS FPR1 FPR2 FRA10AC1 FRAT1 FRAT2 FRG1 FRMD5 FRY FRYL FSCB FSCN1 FSD1L FSTL1 FSTL5 FTH1 FTL FTO FTSJ1 FTSJ3 FUBP1 FUBP3 FUCA1
FUNDC1 FURIN FUS FUT1 FUT3 FUT7 FUT8 FUZ FXR1 FXR2 FXYD3 FXYD5 FYB1 FYN FYRD1 G0S2 G3BP1 G3BP2 G6PC3 G6PD GAA GAB2 GAB3 GAB4 GABARAP
GABARAPL2 GABARAPL3 GABPB2 GABRR2 GADD45A GADD45B GADD45GIP1 GAK GALC GALNT1 GALNT10 GALNT11 GALNT2 GALNT3 GALNT7 GALNTL5 GALNTL6 GANAB GANC GAPDH GAPVD1 GAR1 GAREM2 GARS1 GAS2
GAS2L1 GAS7 GATA3 GATAD2A GATAD2B GATC GATD3 GBA1 GBE1 GBF1 GBP1 GBP2 GBP4 GBP5 GBP7 GC GCA GCC2 GCDH GCH1 GCN1 GCOM1 GCSH GDE1 GDF11
GDI1 GDI2 GDPD1 GDPD2 GDPD5 GEMIN5 GET1 GET3 GET4 GFAP GFER GFM1 GFOD1 GGA1 GGA2 GGACT GGCT GGNBP2 GGPS1 GH2 GHDC GHITM GHRL GID8 GIGYF2
GIMAP4 GIMAP5 GIMAP6 GIMAP7 GINM1 GINS2 GIPC1 GIT1 GIT2 GK GKAP1 GLB1 GLDN GLG1 GLI3 GLIPR1 GLIPR2 GLMP GLO1 GLOD4 GLP1R GLRX GLRX2 GLRX5 GLS
GLS2 GLT1D1 GLT8D1 GLUD1 GLUD2 GLUL GM2A GMCL1 GMEB2 GMFB GMFG GMIP GMPPA GMPR2 GMPS GNA14 GNA15 GNAI2 GNAI3 GNAQ GNAS GNB1 GNB2 GNG10 GNG11
GNG2 GNG5 GNG5B GNL1 GNL2 GNL3 GNLY GNPAT GNPDA1 GNPTAB GNPTG GNS GOLGA3 GOLGA5 GOLGA7 GOLM2 GOLPH3 GON7 GORASP1 GORASP2 GOT1 GOT2 GP1BB GPAA1 GPAT3
GPAT4 GPBP1 GPBP1L1 GPC5 GPCPD1 GPI GPKOW GPN1 GPN2 GPN3 GPNMB GPR107 GPR153 GPR183 GPR27 GPR63 GPR65 GPS1 GPSM3 GPX1 GPX3 GPX4 GRAMD1A GRAMD2A GRAMD4
GRAP2 GRB2 GRB7 GRHPR GRINA GRIPAP1 GRK2 GRK5 GRK6 GRM4 GRM5 GRN GRPEL2 GRSF1 GRTP1 GSDMD GSDME GSK3A GSK3B GSN GSPT1 GSS GSTK1 GSTM3 GSTO1
GSTP1 GSTZ1 GTF2A2 GTF2B GTF2E1 GTF2E2 GTF2F1 GTF2H3 GTF2H5 GTF2I GTF3C1 GTF3C2 GTF3C5 GTPBP4 GTSE1 GTSF1L GUCA2A GUCD1 GUCY1A1 GUK1 GUSB GYG1 GYPA GYPC GYS1
GZMA GZMB GZMH GZMK GZMM H1-0 H1-10 H1-2 H1-8 H2AC11 H2AC21 H2AC25 H2AC6 H2AX H2AZ1 H2AZ2 H2BC12 H2BC21 H2BC26 H2BC4 H2BC8 H2BW2 H3-3A H3-3B H3-5
H3BLX2 H3C10 H4C3 H4C9 H6PD HACD2 HACD3 HACD4 HACL1 HADHA HADHB HAGH HAGHL HAL HARS1 HAT1 HAUS4 HAVCR2 HAX1 HBA1 HBA2 HBB HBD HBG1 HBG2
HBP1 HCAR1 HCAR2 HCFC1 HCFC1R1 HCK HCLS1 HDAC1 HDAC10 HDAC2 HDAC3 HDAC6 HDAC7 HDAC8 HDDC2 HDGF HDGFL1 HDHD5 HDLBP HEATR5A HEBP1 HEBP2 HECA HECTD1 HECTD3
HELQ HEMGN HERC1 HERC4 HERC5 HERPUD1 HEXA HEXB HEXIM1 HGS HGSNAT HHEX HIC1 HIF1A HIGD1A HINT1 HIPK1 HIPK2 HIVEP2 HK1 HK2 HK3 HLA-A HLA-B HLA-C
HLA-DMA HLA-DMB HLA-DPA1 HLA-DPB1 HLA-DQA1 HLA-DQA2 HLA-DQB1 HLA-DRA HLA-DRB1 HLA-DRB5 HLA-E HLA-F HLCS HLX HM13 HMCN2 HMG20A HMGA1 HMGB1 HMGB2 HMGCL HMGCR HMGN1 HMGN2 HMGN3
HMGN4 HMOX1 HMOX2 HNMT HNRNPA0 HNRNPA1 HNRNPA2B1 HNRNPA3 HNRNPAB HNRNPC HNRNPD HNRNPDL HNRNPF HNRNPH1 HNRNPH2 HNRNPH3 HNRNPK HNRNPL HNRNPM HNRNPR HNRNPU HNRNPUL1 HNRNPUL2 HOPX HORMAD1
HOXC13 HP HP1BP3 HPCAL1 HPF1 HPRT1 HPS6 HPSE HRAS HRNR HS3ST1 HS3ST2 HS6ST2 HSBP1 HSD17B10 HSD17B11 HSD17B12 HSD17B4 HSDL2 HSF1 HSF4 HSH2D HSP90AA1 HSP90AB1 HSP90B1
HSPA12B HSPA14 HSPA1A HSPA1B HSPA4 HSPA5 HSPA6 HSPA8 HSPA9 HSPB1 HSPB6 HSPBAP1 HSPBP1 HSPD1 HSPE1 HSPH1 HTATIP2 HTATSF1 HTR6 HTT HUWE1 HVCN1 HYOU1 IARS1 IARS2
IBTK ICAM1 ICAM2 ICAM3 ICE1 ID2 IDH1 IDH2 IDH3B IDI1 IDS IDUA IER2 IER3 IER3IP1 IER5 IFFO1 IFI16 IFI30 IFI35 IFI6 IFIH1 IFIT1 IFIT2 IFIT3
IFIT5 IFITM1 IFITM2 IFITM3 IFNAR2 IFNGR1 IFNGR2 IFNK IFRD1 IFT52 IFT80 IFT81 IGBP1 IGF1R IGF2 IGF2R IGFBP7 IGFLR1 IGSF11 IGSF5 IGSF6 IGSF9 IK IKBKB IKBKG
IKZF1 IL10RA IL10RB IL13RA1 IL16 IL17RA IL17RE IL18BP IL18RAP IL1B IL1R2 IL1RAP IL1RN IL2 IL22RA2 IL23A IL2RB IL2RG IL32 IL4R IL6R IL6ST IL7R ILF2 ILF3
ILK ILRUN IMMP2L IMMT IMP3 IMP4 IMPA1 IMPA2 IMPDH1 IMPDH2 INF2 ING3 INKA1 INO80B INPP5A INPP5D INPP5E INPPL1 INSIG1 INSIG2 INTS1 INTS10 INTS11 INTS13 INTS3
INTS8 IP6K1 IP6K2 IPO13 IPO5 IPO7 IQCC IQGAP1 IQGAP2 IQGAP3 IQSEC1 IQSEC2 IRAG2 IRAK1 IRAK1BP1 IRAK3 IRAK4 IRF1 IRF2 IRF2BP1 IRF2BP2 IRF2BPL IRF3 IRF4 IRF5
IRF7 IRF8 IRGQ IRS2 IRX3 ISCA1 ISCU ISG15 ISG20 ISG20L2 ISL2 IST1 ISY1 ITGA2B ITGA4 ITGA5 ITGA9 ITGAE ITGAL ITGAM ITGAV ITGAX ITGB1 ITGB2 ITGB3
ITGB7 ITIH2 ITIH5 ITK ITM2A ITM2B ITM2C ITPA ITPK1 ITPKB ITPRID2 ITPRIP IVNS1ABP IWS1 JADE1 JADE2 JAK1 JAK2 JAML JCAD JCHAIN JKAMP JMJD1C JMJD6 JOSD1
JPT1 JSRP1 JTB JUN JUNB JUND JUP KANSL1 KANSL1L KANSL3 KARS1 KAT2A KAT2B KAT6A KAT8 KATNB1 KATNIP KBTBD2 KCMF1 KCNA6 KCNAB2 KCNG4 KCNH3 KCNH6 KCNJ15
KCNJ2 KCNK7 KCNN4 KCNQ1 KCNS1 KCNT2 KCTD1 KCTD12 KCTD5 KCTD7 KDELR1 KDELR2 KDM1B KDM2A KDM3A KDM3B KDM4A KDM4B KDM5A KDM5C KDM6A KDM6B KDM7A KDSR KEAP1
KGD4 KHDC4 KHDRBS1 KHDRBS2 KHNYN KHSRP KIAA0232 KIAA0319L KIAA0513 KIAA0930 KIAA1143 KIAA1586 KIAA1958 KIDINS220 KIF13A KIF1B KIF1C KIF21A KIF21B KIF22 KIF23 KIF27 KIF2A KIF5B KIF5C
KIFBP KIFC3 KIN KIRREL2 KLC1 KLF10 KLF14 KLF16 KLF2 KLF3 KLF4 KLF6 KLHDC2 KLHDC3 KLHL2 KLHL23 KLHL24 KLHL38 KLHL9 KLK1 KLK9 KLRB1 KLRC2 KLRD1 KLRF1
KLRK1 KMT2C KMT2D KMT2E KMT5C KPNA1 KPNA2 KPNA3 KPNA4 KPNA6 KPNB1 KRAS KRI1 KRT10 KRT23 KRTAP3-2 KRTAP4-2 KTN1 KYAT3 KYNU L1CAM L1TD1 LACTB LAIR1 LAMA1
LAMB4 LAMC2 LAMP1 LAMP2 LAMTOR1 LAMTOR2 LAMTOR3 LAMTOR5 LAP3 LAPTM4A LAPTM5 LARP1 LARP1B LARP4 LARP4B LARP7 LARS1 LAS1L LASP1 LAT LAT2 LBH LBR LBX2 LCK
LCLAT1 LCMT1 LCN2 LCN8 LCP1 LCP2 LDB2 LDHA LDHB LDLRAP1 LEF1 LEMD2 LEMD3 LENG1 LENG8 LEO1 LEPROT LEPROTL1 LETMD1 LGALS1 LGALS3 LGALS8 LGALS9 LGMN LHFPL2
LHFPL6 LHX8 LIF LIG1 LILRA1 LILRA2 LILRA3 LILRA4 LILRA5 LILRB2 LILRB3 LIMD2 LIME1 LIMK2 LIMS1 LIMS2 LIMS4 LIN28B LIN54 LIN7C LINC01590 LIPA LIPE LIPG LIPI
LIPJ LIPM LIPT1 LITAF LMAN2 LMBR1L LMBRD1 LMNA LMNB1 LMNTD1 LMO2 LMO4 LMOD3 LMTK1 LMTK3 LONP1 LONP2 LPAR2 LPAR6 LPGAT1 LPIN2 LPXN LRCH4 LRFN4 LRIG1
LRP1 LRP10 LRP11 LRPAP1 LRPPRC LRR1 LRRC39 LRRC40 LRRC41 LRRC47 LRRC4C LRRC58 LRRC59 LRRC61 LRRC7 LRRC75A LRRC8A LRRC8D LRRCC1 LRRFIP1 LRRIQ1 LRRIQ3 LRRK2 LRSAM1 LSAMP
LSG1 LSM1 LSM10 LSM12 LSM3 LSM4 LSM5 LSM6 LSM7 LSMEM2 LSP1 LTA4H LTAP1 LTBR LTF LUC7L2 LUC7L3 LUZP1 LVRN LXN LY6E LY6G5B LY75-CD302 LY86 LY9
LY96 LYL1 LYPLA1 LYPLA2 LYRM1 LYSMD1 LYSMD2 LYSMD4 LYST LYZ LZIC LZTR1 M6PR MAB21L4 MACF1 MACROD1 MACROH2A1 MAD1L1 MAD2L1 MAEA MAF1 MAFB MAGED1 MAGED2 MAGEH1
MAGI3 MAGOH MAGT1 MAK MAL MAML1 MAN1A1 MAN2A2 MAN2B1 MAN2B2 MAN2C1 MANF MANSC1 MAP10 MAP1LC3B MAP1LC3B2 MAP1S MAP2K1 MAP2K2 MAP2K3 MAP2K4 MAP2K5 MAP3K1 MAP3K11 MAP3K12
MAP3K3 MAP3K5 MAP3K7 MAP3K7CL MAP3K8 MAP4 MAP4K2 MAP4K4 MAP7D1 MAPK1 MAPK12 MAPK14 MAPK1IP1L MAPK3 MAPK6 MAPK8IP3 MAPK9 MAPKAPK2 MAPKAPK3 MAPKBP1 MAPRE1 MAPRE2 MARCHF1 MARCHF2 MARCHF4
MARCHF6 MARCHF7 MARCHF8 MARCKS MARCKSL1 MARF1 MARK3 MARK4 MARS1 MARVELD3 MAST2 MAST3 MAT2A MAT2B MATK MATR3 MAVS MAX MAZ MBD1 MBD2 MBD3 MBD4 MBL2 MBNL1
MBNL2 MBOAT1 MBOAT7 MBP MBTPS1 MCC MCCC1 MCCD1 MCEMP1 MCFD2 MCL1 MCM3 MCM5 MCM6 MCM7 MCM9 MCOLN1 MCPH1 MCRIP2 MCRS1 MCTP1 MCTP2 MCTS1 MCUB MCUR1
MDFIC MDH1 MDH2 MDM2 MDM4 ME2 MEA1 MEAF6 MED10 MED13 MED13L MED15 MED16 MED17 MED21 MED23 MED28 MED29 MED4 MED7 MED8 MEF2C MEGF9 MEPCE METAP1
METAP2 METTL13 METTL14 METTL15 METTL21A METTL26 METTL3 METTL5 METTL9 MEX3C MFAP1 MFAP3L MFF MFGE8 MFN2 MFNG MFRP MFSD1 MFSD2A MGAT1 MGAT2 MGAT4B MGLL MGRN1 MGST1
MGST2 MGST3 MIA2 MIB1 MICAL1 MICAL2 MICB MICOS13 MICU1 MICU2 MID1IP1 MIDN MIEN1 MIF MIIP MIMS2 MIPOL1 MIS18BP1 MISO1 MISP MITF MKI67 MKNK1 MKNK2 MKRN1
MKRN2 MLEC MLF2 MLH1 MLH3 MLKL MLST8 MLX MLXIP MMADHC MMD MME MMGT1 MMP19 MMP24 MMP25 MMP8 MMP9 MMS19 MNAT1 MND1 MNDA MNMIP1 MNT MOAP1
MOB1A MOB3B MOB4 MOGS MON1A MON2 MORC2 MORC3 MORF4L1 MORF4L2 MOSPD2 MOSPD3 MPC1 MPC2 MPEG1 MPG MPHOSPH10 MPHOSPH6 MPHOSPH8 MPO MPP1 MPP3 MPPED1 MPST MPV17
